Sarcoma
Homo sapiens, Comparative Toxicogenomics Database

Identifier: MESH:D012509

Therapeutic target genes (3):
- CSF2 (colony stimulating factor 2): PMID 11605069
- IFNG (interferon gamma): PMID 9794839
- TNF (tumor necrosis factor): PMID 15675481, 16767912, 17203757, 9794839

Marker or mechanism genes (12):
- ZNF667-AS1 (ZNF667 antisense RNA 1): PMID 29707199
- SMARCA4 (SWI/SNF related BAF chromatin remodeling complex subunit ATPase 4): PMID 26343384
- SOX2 (SRY-box transcription factor 2): PMID 26343384
- PRAME (PRAME nuclear receptor transcriptional regulator): PMID 16179254
- TP53 (tumor protein p53): PMID 19258306
- GSTP1 (glutathione S-transferase pi 1): PMID 17152492
- PAX3 (paired box 3): PMID 24859338
- MAML3 (mastermind like transcriptional coactivator 3): PMID 24859338
- PIK3CA (phosphatidylinositol-4,5-bisphosphate 3-kinase catalytic subunit alpha): PMID 20601955
- MCL1 (MCL1 apoptosis regulator, BCL2 family member): PMID 15217956
- HNF1B (HNF1 homeobox B): PMID 39887605
- NF1 (neurofibromin 1): PMID 20601955
